# maturity-onset diabetes of the young type 12

Organism: Rattus norvegicus
Source: Rat Genome Database disease ontology annotations
Evidence codes: ISO sequence orthology

This disease is a maturity-onset diabetes of the young that has material basis in mutation in the ABCC8 gene on chromosome 11p15.1.

Genes annotated directly (1):
- Abcc8 (ATP binding cassette subfamily C member 8): ISO from OMIM; ISO from ClinVar PMID:16885549

Identifier: DOID:9009278
Synonyms: maturity-onset diabetes mellitus in young 12; MODY12
Parent terms: is a maturity-onset diabetes of the young
